Organism: Homo sapiens
Source: Harmonizome dataset Tabula Sapiens Gene-Cell Associations
Set type: cell type
Association: gene-cell type associations by differential expression of gene across cell types
Measurement: gene expression by RNA-seq

Genes (100):
- PLA2G2C (phospholipase A2 group IIC)
- TTN (titin)
- PRPS2 (phosphoribosyl pyrophosphate synthetase 2)
- ENO3 (enolase 3)
- TPM1 (tropomyosin 1)
- TMOD1 (tropomodulin 1)
- MYH11 (myosin heavy chain 11)
- HACD1 (3-hydroxyacyl-CoA dehydratase 1)
- SYNPO2L (synaptopodin 2 like)
- MYOM1 (myomesin 1)
- EHHADH (enoyl-CoA hydratase and 3-hydroxyacyl CoA dehydrogenase)
- EEF1A2 (eukaryotic translation elongation factor 1 alpha 2)
- PTGES3L (prostaglandin E synthase 3 like)
- ASB2 (ankyrin repeat and SOCS box containing 2)
- SLC8A1 (solute carrier family 8 member A1)
- CSTB (cystatin B)
- RAB11FIP3 (RAB11 family interacting protein 3)
- GATM (glycine amidinotransferase)
- POPDC1 (popeye domain cAMP effector 1)
- ACTN2 (actinin alpha 2)
- PDZK1 (PDZ domain containing 1)
- SLC25A4 (solute carrier family 25 member 4)
- TMEM38A (transmembrane protein 38A)
- ALPK3 (alpha kinase 3)
- LDB3 (LIM domain binding 3)
- HSPB7 (heat shock protein family B (small) member 7)
- PBLD (phenazine biosynthesis like protein domain containing)
- APOC1 (apolipoprotein C1)
- FLNC (filamin C)
- AK4 (adenylate kinase 4)
- PGAM2 (phosphoglycerate mutase 2)
- LAPTM4B (lysosomal protein transmembrane 4 beta)
- FILIP1 (filamin A interacting protein 1)
- CACNB2 (calcium voltage-gated channel auxiliary subunit beta 2)
- VSIG8 (V-set and immunoglobulin domain containing 8)
- CRYAB (crystallin alpha B)
- NAV1 (neuron navigator 1)
- MLLT11 (MLLT11 transcription factor 7 cofactor)
- GSTM3 (glutathione S-transferase mu 3)
- PFKP (phosphofructokinase, platelet)
- ATP1B2 (ATPase Na+/K+ transporting subunit beta 2)
- DES (desmin)
- AKR1B1 (aldo-keto reductase family 1 member B)
- RBM24 (RNA binding motif protein 24)
- RNF152 (ring finger protein 152)
- EMC10 (ER membrane protein complex subunit 10)
- DACT3 (dishevelled binding antagonist of beta catenin 3)
- ALDOB (aldolase, fructose-bisphosphate B)
- ALDH1B1 (aldehyde dehydrogenase 1 family member B1)
- PPP1R12B (protein phosphatase 1 regulatory subunit 12B)
- LPCAT1 (lysophosphatidylcholine acyltransferase 1)
- PLN (phospholamban)
- RND2 (Rho family GTPase 2)
- LRRK2 (leucine rich repeat kinase 2)
- HRC (histidine rich calcium binding protein)
- PEG10 (paternally expressed 10)
- TPM2 (tropomyosin 2)
- CRYL1 (crystallin lambda 1)
- RBPMS2 (RNA binding protein, mRNA processing factor 2)
- SLC16A4 (solute carrier family 16 member 4)
- SNTA1 (syntrophin alpha 1)
- PCP4 (Purkinje cell protein 4)
- ISYNA1 (inositol-3-phosphate synthase 1)
- SFTPC (surfactant protein C)
- NPW (neuropeptide W)
- ITGA8 (integrin subunit alpha 8)
- NKX3-1 (NK3 homeobox 1)
- MYL9 (myosin light chain 9)
- RAMP1 (receptor activity modifying protein 1)
- TSPAN2 (tetraspanin 2)
- FDX1 (ferredoxin 1)
- FGF18 (fibroblast growth factor 18)
- MYLK (myosin light chain kinase)
- CPB1 (carboxypeptidase B1)
- HOPX (HOP homeobox)
- KCNH2 (potassium voltage-gated channel subfamily H member 2)
- FN1 (fibronectin 1)
- SPOCD1 (SPOC domain containing 1)
- SYNM (synemin)
- DUOX1 (dual oxidase 1)
- MDH1 (malate dehydrogenase 1)
- LRRC49 (leucine rich repeat containing 49)
- DNAJC6 (DnaJ heat shock protein family (Hsp40) member C6)
- NES (nestin)
- ADRA2A (adrenoceptor alpha 2A)
- NEXN (nexilin F-actin binding protein)
- COL1A1 (collagen type I alpha 1 chain)
- ACTA2 (actin alpha 2, smooth muscle)
- PDLIM5 (PDZ and LIM domain 5)
- SVIL (supervillin)
- SPEG (striated muscle enriched protein kinase)
- PCDH7 (protocadherin 7)
- NAT14 (N-acetyltransferase 14 (putative))
- PRUNE2 (prune homolog 2 with BCH domain)
- TMEM158 (transmembrane protein 158)
- ADRA2C (adrenoceptor alpha 2C)
- CCDC80 (coiled-coil domain containing 80)
- HILPDA (hypoxia inducible lipid droplet associated)
- SORBS1 (sorbin and SH3 domain containing 1)
- USP2 (ubiquitin specific peptidase 2)

Gene set: Skin-smooth muscle cell
smooth muscle cell from skin associated with CL_0000192 (Tabula Sapiens)
